regulation of amyloid precursor protein catabolic process
Rattus norvegicus, Gene Ontology annotations

Any process that modulates the frequency, rate or extent of amyloid precursor protein catabolic process.

Identifier: GO:1902991
Synonyms: regulation of amyloid precursor protein breakdown; regulation of amyloid precursor protein catabolism; regulation of amyloid precursor protein degradation; regulation of APP catabolic process; regulation of APP catabolism
Parent terms: is a regulation of protein metabolic process
Regulates: regulates amyloid precursor protein catabolic process
Child terms with annotated genes: regulation of amyloid-beta formation (59); negative regulation of amyloid precursor protein catabolic process (40); positive regulation of amyloid precursor protein catabolic process (27)
Aspect: biological process
Evidence codes: IEA electronic annotation; ISO sequence orthology; ISS sequence or structural similarity

Genes annotated directly (2):
- Abca7 (ATP binding cassette subfamily A member 7): involved in, ISS; IEA; ISO
- Picalm (phosphatidylinositol binding clathrin assembly protein): involved in, ISS; ISO

Genes annotated directly: involved in, ISO (4):
- Apoe (apolipoprotein E)
- Chrna7 (cholinergic receptor nicotinic alpha 7 subunit)
- Fkbp1a (FKBP prolyl isomerase 1A)
- Unc13a (unc-13 homolog A)

Further genes annotated to more specific terms (60):
- Abca2 (ATP binding cassette subfamily A member 2)
- Abcg1 (ATP binding cassette subfamily G member 1)
- Adam10 (ADAM metallopeptidase domain 10)
- Ager (advanced glycosylation end product-specific receptor)
- App (amyloid beta precursor protein)
- Bin1 (bridging integrator 1)
- Casp3 (caspase 3)
- Clu (clusterin)
- Csnk1e (casein kinase 1, epsilon)
- Dyrk1a (dual specificity tyrosine phosphorylation regulated kinase 1A)
- Efna1 (ephrin A1)
- Efna3 (ephrin A3)
- Epha4 (Eph receptor A4)
- Flot2 (flotillin 2)
- Gdpd5 (glycerophosphodiester phosphodiesterase domain containing 5)
- Gga3 (golgi associated, gamma adaptin ear containing, ARF binding protein 3)
- Gsap (gamma-secretase activating protein)
- Gsk3a (glycogen synthase kinase 3 alpha)
- Hap1 (huntingtin-associated protein 1)
- Ifng (interferon gamma)
- Ifngr1 (interferon gamma receptor 1)
- Igf1 (insulin-like growth factor 1)
- Lrrtm3 (leucine rich repeat transmembrane neuronal 3)
- Lyn (LYN proto-oncogene, Src family tyrosine kinase)
- Mir101a (microRNA 101a)
- Mir103a1 (microRNA 103a-1)
- Mir103a2 (microRNA 103a-2)
- Mir153 (microRNA 153)
- Mir15b (microRNA 15b)
- Mir16-2 (microRNA 16-2)
- Mir186 (microRNA 186)
- Mir206 (microRNA 206)
- Mir24-1 (microRNA 24-1)
- Mir24-2 (microRNA 24-2)
- Mir298 (microRNA 298)
- Mir29a (microRNA 29a)
- Mir29b-3 (microRNA mir-29b-3)
- Mir29b1 (microRNA 29b-1)
- Mir29b2 (microRNA 29b-2)
- Mir339 (microRNA 339)
- Mir361 (microRNA 361)
- Mir455 (microRNA 455)
- Ntrk2 (neurotrophic receptor tyrosine kinase 2)
- Olfm1 (olfactomedin 1)
- Pin1 (peptidylprolyl cis/trans isomerase, NIMA-interacting 1)
- Prnp (prion protein)
- Reck (reversion-inducing-cysteine-rich protein with kazal motifs)
- Rela (RELA proto-oncogene, NF-kB subunit)
- Rock1 (Rho-associated coiled-coil containing protein kinase 1)
- Rock2 (Rho-associated coiled-coil containing protein kinase 2)
- Rtn1 (reticulon 1)
- Rtn2 (reticulon 2)
- Rtn3 (reticulon 3)
- Rtn4 (reticulon 4)
- Slc2a13 (solute carrier family 2 member 13)
- Sorl1 (sortilin related receptor 1)
- Sp1 (Sp1 transcription factor)
- Spon1 (spondin 1)
- Tmed10 (transmembrane p24 trafficking protein 10)
- Tnf (tumor necrosis factor)
